holoprosencephaly 3
Rattus norvegicus, Rat Genome Database disease ontology annotations

A holoprosencephaly that has material basis in heterozygous mutation in the SHH gene on chromosome 7q36.

Identifier: DOID:0110875
Synonyms: HLP3; HPE3
Parent terms: is a autosomal dominant disease; is a holoprosencephaly
Evidence codes: ISO sequence orthology; ISS sequence or structural similarity

Genes annotated directly (1):
- Shh (sonic hedgehog signaling molecule): ISO from CTD; ISO from OMIM; ISO from ClinVar PMID:10556296; 1 more
